isocitrate metabolic process
Sus scrofa, Gene Ontology annotations

The chemical reactions and pathways involving isocitrate, the anion of isocitric acid, 1-hydroxy-1,2,3-propanetricarboxylic acid. Isocitrate is an important intermediate in the TCA cycle and the glycoxylate cycle.

Identifier: GO:0006102
Synonyms: isocitrate metabolism
Parent terms: is a tricarboxylic acid metabolic process; is a secondary alcohol metabolic process
Aspect: biological process
Evidence codes: IBA biological aspect of ancestor; IEA electronic annotation; IMP mutant phenotype; ISS sequence or structural similarity

Genes annotated directly (4):
- IDH1 (isocitrate dehydrogenase (NADP(+)) 1): involved in, IEA; IBA; ISS
- IDH2 (isocitrate dehydrogenase (NADP(+)) 2): involved in, IEA; IBA; ISS
- IDH3A (isocitrate dehydrogenase (NAD(+)) 3 catalytic subunit alpha): involved in, IBA
- IDH3G (isocitrate dehydrogenase (NAD(+)) 3 non-catalytic subunit gamma): involved in, IMP PMID:2605193; IBA
